THAP11 (THAP domain containing 11)
Homo sapiens, ChEA3 tissue library, colon

Content: genes co-expressed with the factor in samples of this tissue

Co-expressed genes (300):
RPS12, RPS10, RPS19, IRF2BP1, NT5M, WIPI2, IL27RA, TYSND1, RPL19, RPS9, ALKBH5, RPS7, TMIE, RPS11, OPRL1, RPS27A, PYGO2, RPL18, KCTD2, ZNF581, TIGD3, FAM53A, BTBD6, RPS18, COPRS,
ADCK2, RP11-723O4.6, TEX22, RNF187, TMEM203, OAZ1, RTN4R, AC000095.9, RPL12, RPS17, CD2BP2, RPL30, RPL6, DHRS13, HEXIM2, IP6K1, EEF1G, B3GALT6, AIP, POLR2C, NSMCE3, CCDC187, RPL37A, RPL24, CNP,
MBD3, MTA2, CBX8, PATZ1, RPS25, SMARCD3, RPL4, PTDSS2, ALKBH4, RNF220, RCC1L, UCK1, RPS3A, KLHL22, RPS4X, RPA2, LRP3, PPT1, RPL15, DPP7, IMPDH1, FAU, ZNF890P, GID8, PITHD1,
AMIGO1, RPS5, ZNF263, EIF3D, TCF3, GMEB2, AXIN1, CSNK1G2, VARS2, DPY19L1P2, RPS15A, RPL7A, EPOP, RPS14, ABHD16B, DDX28, RPL31, KCNB2, CR392000.1, RP11-496I2.5, EEF2, GTF2IP5, RBM38, RPL32P29, RBM15B,
ZKSCAN4, RPL27, GNAZ, DNAJC25-GNG10, LYSMD2, RPL26, RPS23, EEF1B2, ZNF48, RPL17P22, RPL35A, SLC18B1, CDC34, SIVA1, ADISSP, RP11-815J4.7, BAMBI, RPSA, NSUN5, SH3GL1P3, NOTUM, CTBP1, DDX50, RPL22L1, DOC2GP,
NECAB2, EEF1A1, MRPS26, RPL39, RPS6, RPL10A, GNB2, ZNRF3, ATF4P4, KLK7, AC083899.3, RPSAP47, RPLP0, H2AZ2, RPUSD2, HDHD5, EIF3G, RPS24, FKBPL, NENF, RPL41, STOX1, IMPDH2, RP11-667F9.1, GNAT3,
RPL13A, PSMB4, OXR1, RPS2, ZCCHC3, GPER1, MOAP1, EID2, BRF1, APMAP, CDK5R1, DBIL5P, AC073850.6, TATDN2, RPS6KA4, AXIN2, SLBP, SSBP4, CBFB, MSX2, PIP4K2B, RPL11, RPS29, LRP8, MEX3D,
TCAP, RP11-85G20.2, ZNF316, CENPB, HAUS4, RPS20, YY1, TIFA, RPS8, GNMT, H2BC12L, ERI3, RNF113A, CDCA4, ADPRS, AC007326.9, TXNRD3, DEXI, PANX2, LRFN4, CD36, RP11-342M1.7, RP3-347M6.1, CDKN2D, CARS2,
TRAF3, AAR2, HMGN4, RPL29, TREX2, RPSAP61, SMARCD2, HSF2, SUN2, RPL36AP15, TSPEAR, MTCH1, LSM10, S100A5, PALS2, WDR5, TBCC, OGFR, AP000350.10, HSD17B1P1, AC004985.12, SUMF2, RP11-577H5.5, ZNF746, TSPAN33,
DNA2, PTPRU, DGKZ, IGFL2, FAAP100, NCS1, ZNF815P, PPIAL4C, RPL38P4, DXO, SAPCD2, ERH, ERCC3, FRMD8, AD000091.3, TEKTIP1, IFNA1, MTPN, SH2B2, PFN2, ATP6V0B, RPL7, FAM53B, GPX1, SNRPB,
PHF13, TIMM29, TERF2IP, CDCA7L, GTF2IP4, RPS3, EIF3L, USP1, RP11-728K20.1, ABHD17A, P2RX6P, IGSF9B, CUL1, PKN1, UXS1, SMAD7, DNAJC9, E2F1, CA15P1, FAM89B, RP4-583P15.14, UBE2SP2, RP11-1378G18.1, ZNHIT2, KIAA0930,
RPL36A, MAF1, ZBED10P, MCM2, TMEM43, ZNF625-ZNF20, NAP1L4, SNAI3, THOC6, EEFSEC, MSH2, RPL14, TMEM64, RPL32, BRAT1, WDR81, FZD7, GRK6, ELAC2, AGAP3, C1orf216, TCF19, MTA1, ZNF689, CCSAP
